NXT2
Homo sapiens, miEAA, miRTarBase mature

microRNAs (20):
- hsa-miR-1-3p
- hsa-let-7b-5p
- hsa-miR-34b-3p
- hsa-miR-4646-5p
- hsa-miR-3153
- hsa-miR-520d-5p
- hsa-miR-4668-5p
- hsa-miR-3148
- hsa-miR-6733-5p
- hsa-miR-524-5p
- hsa-miR-5002-5p
- hsa-miR-101-3p
- hsa-miR-375-3p
- hsa-miR-7-5p
- hsa-miR-204-3p
- hsa-miR-6739-5p
- hsa-miR-320a-3p
- hsa-miR-548c-3p
- hsa-miR-330-3p
- hsa-miR-6835-3p
